GO0060080 regulation of inhibitory postsynaptic membrane potential
Mus musculus, miEAA, miRWalk GO mature

microRNAs (9):
mmu-miR-425-5p, mmu-miR-324-3p, mmu-let-7b-5p, mmu-miR-30e-5p, mmu-miR-15a-5p, mmu-miR-136-5p, mmu-miR-340-5p, mmu-miR-758-3p, mmu-miR-149-5p
